microRNA set: GO0042789 mrna transcription from rna polymerase ii promoter
Species: Homo sapiens
Database: miEAA, miRWalk GO mature

microRNAs (22):
- hsa-let-7b-5p
- hsa-miR-106b-3p
- hsa-miR-107
- hsa-miR-10a-5p
- hsa-miR-125b-5p
- hsa-miR-128-3p
- hsa-miR-138-5p
- hsa-miR-145-5p
- hsa-miR-18a-5p
- hsa-miR-199b-5p
- hsa-miR-205-5p
- hsa-miR-20a-5p
- hsa-miR-20b-5p
- hsa-miR-223-3p
- hsa-miR-30c-5p
- hsa-miR-324-5p
- hsa-miR-335-5p
- hsa-miR-33a-5p
- hsa-miR-424-5p
- hsa-miR-519c-3p
- hsa-miR-877-3p
- hsa-miR-96-5p
